# che-1

Organism: Caenorhabditis elegans
Source: WormEnrichr library GO Biological Process 2018
Set type: genes annotated to a Gene Ontology biological process

Genes (30):
- mdt-15 (Mediator of RNA polymerase II transcription subunit 15)
- pal-1 (Homeobox protein pal-1)
- ceh-30 (Homeobox protein ceh-30)
- ceh-37 (Homeobox domain-containing protein;Homeobox protein ceh-37)
- dsc-1 (Homeobox protein dsc-1)
- mdt-10 (Mediator of RNA polymerase II transcription subunit 10)
- sem-2 (Transcription factor sem-2)
- ceh-20 (Homeobox protein ceh-20)
- fos-1 (Transcription factor fos-1)
- ceh-32 (Homeobox protein ceh-32)
- mdt-20 (Mediator of RNA polymerase II transcription subunit 20)
- csn-2 (COP9 signalosome complex subunit 2)
- ceh-33 (Homeobox protein ceh-33)
- hif-1 (Hypoxia-inducible factor 1;PAS domain-containing protein)
- hira-1 (Protein HIRA;Protein HIRA-like C-terminal domain-containing protein)
- mdt-21 (Mediator of RNA polymerase II transcription subunit 21)
- mdt-18 (Mediator of RNA polymerase II transcription subunit 18)
- ceh-27 (Homeobox domain-containing protein)
- ceh-28 (Homeobox protein ceh-28)
- pqn-80 (HUN domain-containing protein;Hpc2-related domain-containing protein)
- ztf-3 (C2H2-type domain-containing protein)
- phf-10 (PHD finger protein 10;PHD-type domain-containing protein)
- dpff-1 (Zinc finger protein dpff-1)
- ceh-34 (Homeobox protein ceh-34)
- nhr-28 (Nuclear hormone receptor family member nhr-28)
- rbr-2 (Lysine-specific demethylase rbr-2)
- mdt-17 (Mediator of RNA polymerase II transcription subunit 17)
- xpd-1 (General transcription and DNA repair factor IIH helicase subunit XPD)
- nfyb-1 (Nuclear transcription factor Y subunit nfyb-1)
- ceh-31 (Homeobox protein ceh-31)
